# atrioventricular canal morphogenesis (GO:1905222)

Organism: Homo sapiens
Source: miEAA, GO Annotations indirect mature

microRNAs (76):
hsa-miR-548ah-5p hsa-let-7b-5p hsa-miR-137-3p hsa-miR-1909-3p hsa-miR-4781-5p hsa-miR-526b-3p hsa-miR-6810-5p hsa-miR-26b-5p hsa-miR-3180 hsa-miR-93-5p hsa-miR-342-5p hsa-miR-6766-5p hsa-miR-106b-3p hsa-miR-3679-3p hsa-miR-3609 hsa-miR-6816-5p hsa-miR-1277-5p hsa-miR-450a-1-3p hsa-miR-4446-5p hsa-miR-1226-3p hsa-miR-20a-5p hsa-miR-4652-5p hsa-miR-505-3p hsa-miR-331-3p hsa-miR-1207-5p
hsa-miR-3144-5p hsa-miR-17-5p hsa-miR-206 hsa-miR-3153 hsa-miR-7155-5p hsa-miR-4763-3p hsa-miR-3180-3p hsa-miR-3924 hsa-miR-6721-5p hsa-miR-4700-5p hsa-miR-25-5p hsa-miR-4664-5p hsa-miR-6747-5p hsa-miR-6826-3p hsa-miR-6739-5p hsa-miR-190a-3p hsa-miR-106b-5p hsa-miR-6812-5p hsa-miR-3191-3p hsa-miR-744-5p hsa-miR-6756-5p hsa-miR-20b-5p hsa-miR-4651 hsa-miR-6722-3p hsa-miR-6852-5p
hsa-miR-608 hsa-miR-658 hsa-miR-519d-3p hsa-miR-4263 hsa-miR-6823-5p hsa-miR-6791-5p hsa-miR-8089 hsa-miR-106a-5p hsa-miR-335-5p hsa-miR-6801-3p hsa-miR-124-3p hsa-miR-1228-5p hsa-miR-4292 hsa-miR-5011-5p hsa-miR-4667-5p hsa-miR-6810-3p hsa-miR-6819-5p hsa-miR-3196 hsa-miR-486-3p hsa-miR-22-3p hsa-miR-576-5p hsa-miR-128-3p hsa-miR-4799-5p hsa-miR-6733-5p hsa-miR-4463
hsa-miR-6737-5p
